# crohn's disease; ulcerative colitis

Organism: Homo sapiens
Source: Harmonizome dataset GAD Gene-Disease Associations
Set type: disease
Association: gene-disease associations curated from genetic association studies
Measurement: genetic association by data aggregation from genome-wide association and other genetic association studies

disease cluster belonging to disease group immune (Genetic Association Database)

Genes (30):
PTPN22 CD14 TNFRSF1B IL10 IBD5 NOD2 IL18 MTHFR SLC22A5 NAT2 BPI ICAM1 AGR2 TLR4 TNFRSF1A ABCB1 SLC19A1 MYDGF GGH SLC11A1 KRT86 UGT1A7 SLC22A6 STAT6 IL1B
IBD2 SLC22A4 CTLA4 IL11 TNF
